GO term: N(6),N(6),N(6)-trimethyl-L-lysine transmembrane transporter activity
Species: Bos taurus
Database: Gene Ontology annotations
Description: Enables the transfer of N(6),N(6),N(6)-trimethyl-L-lysine from one side of a membrane to the other.
Identifier: GO:7770026
Parent terms: is a L-amino acid transmembrane transporter activity
Aspect: molecular function
Evidence codes: IEA electronic annotation

Genes annotated directly (1):
- SLC25A45 (solute carrier family 25 member 45): enables, IEA
